lactosylceramide biosynthetic process
Sus scrofa, Gene Ontology annotations

The chemical reactions and pathways resulting in the formation of lactosylceramides that begins with the synthesis of a disaccharide core 4-Gal-beta-1,4-Glc-ceramide. This core can be further elongated with the sequential addition of various carbohydrate units and is also the precursor for the synthesis of gangliosides, globosides and isoglobosides.

Identifier: GO:0001572
Synonyms: lacto-series glycosphingolipid biosynthesis; lactosylceramide anabolism; lactosylceramide biosynthesis; lactosylceramide formation; lactosylceramide synthesis
Parent terms: is a glycosphingolipid biosynthetic process; is a ceramide biosynthetic process
Aspect: biological process
Evidence codes: IEA electronic annotation

Genes annotated directly (2):
- LOC397380 (beta-1,4-galactosyltransferase 4): involved in, IEA
- B4GALT6 (beta-1,4-galactosyltransferase 6): involved in, IEA
